Organism: Homo sapiens
Source: Enrichr library ARCHS4 TFs Coexp
Set type: genes whose expression correlates most with the named gene across public RNA-seq samples
Resource: http://amp.pharm.mssm.edu/archs4

Genes (299):
BOLA1, CTD-2290C23.1, MOGAT3, RP11-294C11.4, RP11-267J23.1, RP11-20O24.4, CDKN1C, JKAMP, HNRNPA3P7, H3-5, HYAL4, FKBP9P1, TMSB15A, RP11-111M22.2, MRPL53, ATP6V1G1, RP11-355O1.7, CH17-60O17.11, RCN2, RP11-3L10.3, LRMDA, AKR7L, EIF4A1P2, ATP5F1EP2, RP11-17M15.2,
CATSPERB, PFDN4, COMMD6, NEXMIF, RP11-215A21.2, ATP5F1E, PRR3, FTH1P23, XKR5, RP11-122G18.7, RPL34P27, RWDD1, ZC3H6, GMFG, FAM86HP, FZD3, ZFP2, MTND6P18, MLLT11, WSB1, CNOT7, RPL10AP1, IGHVII-44-2D, USP9YP4, MYL10,
RP11-324J13.1, RPP21, RPL6P12, ZCCHC18, RP11-112J1.1, REX1BD, AC004453.8, PTCHD3P2, SAP18P2, AC007969.5, CHCHD6, TTC3, AP006285.2, RP11-339A7.1, FANCF, CCDC28B, AC004824.1, RP3-486I3.4, RP11-548K12.1, SERF1B, NDUFA1, RP11-210N13.1, HINT2, SPDYE3, GIPR,
GABARAPL2, AC007390.4, POLR2J2, ATP5MC2, CALM2P4, RP11-477G18.2, CEP135, RP11-820K3.3, PYM1, RP11-226E21.4, RP11-351I24.3, SPATA33, RP11-546B8.5, BCL10, AC005176.2, JPT1, FKBP3, RP11-253E3.1, KCNA4, RPL21P33, NDUFAF8, WDR17, NACA3P, CTD-2521M24.4, RPS17P5,
RPAIN, STMP1, ZNF713, ANAPC13, FIMP1, RPL7P47, BIN2P1, RP11-613M5.2, ATP5MGL, RPS3AP47, RPL23AP53, HNRNPA1P70, CUEDC2, GNG2, NDUFA12, ZFP14, RPSAP54, IGSF21, RP13-977J11.5, KMT2E, OR4A14P, TMEM160, ADHFE1, WFIKKN1, RAB33A,
AC016712.2, MYADML, CTD-2370N5.3, KIF5C, CUTA, RPL21P103, HNRNPA1P39, VBP1, PCDH11Y, RP13-585F24.1, DDAH2, FRG1JP, SMDT1, PTRHD1, RP3-403A15.1, CCDC107, RPL7P19, SLC25A5P2, RPL7P6, PYURF, NDUFA5, BIVM, RP11-77G22.2, RPL15P3, RP11-7D5.2,
RWDD3, AC010287.1, RP11-619A10.1, STMN1, NDUFV2P1, RP11-2I17.1, RPL5P17, ZNF461, RFK, SIGLEC17P, USE1, CTD-3035D6.1, OR7D2, ISCA2, RP3-423B22.5, NDUFB11, AC110926.4, HSPBP1, YWHAQ, SPDYE11, RP11-561B11.1, RPL37P1, SMIM11B, RP4-612B18.1, TRBV10-1,
TSHZ2, NDUFAB1, ABHD14A, HMGN2P17, SCNM1, RP11-15J10.1, ABHD18, RPL21P104, S100A11P2, RPS3AP5, ZC3H8, GPRASP3, YEATS4, CTD-2270N23.1, TPM3P2, UROS, RPS3AP49, HIGD1C, C1orf56, GTF2IP11, COX4I1P2, RP3-522P13.1, THAP5, CCDC34, DACH1,
BARHL2, RP11-289K10.1, CLHC1, PRR16, NCBP2AS2, ATP5ME, MGMT, RP11-681N23.1, TBR1, EPS15P1, RP11-1277A3.2, RPS18P12, FRG1HP, HLA-J, CD1C, GTF2A2, NACAP8, HYPK, NPM1P33, RP11-190C22.1, LHX1, ATG14, PPA2, COMMD3, ZNF846,
SHLD1, ATP5MGP2, NPB, TPM3P4, DOCK8-AS1, RP11-244J10.1, DCTN3, RPL3P2, TRAV12-3, PTPDC1, TBCB, KB-226F1.4, ASF1A, DOK6, SPCS2, LHX5, PCDHB9, CCDC12, RPL5P22, RP11-118H4.1, RPL21P129, RPL7AP26, BTF3L4, FAUP1, PPIAP21,
RP11-264F23.1, RP1-228H13.1, HLA-DRA, BACC1, MPLKIP, RPL15P20, NPM1P21, C15orf61, CETN3, MCMDC2, SYT17, ATP6V0CP3, TAC3, MED30, RPL7P23, C18orf32, SLC35B3, KLC3, CALM2, RNPC3, TRAPPC5, SRP14, AC004824.2, F2RL3, PFDN5,
SARAF, HINT1, ATF7IP2, RPL30P13, RP11-627K11.1, PAIP2, RP11-30K9.1, CARF, RABL3, AP006285.1, RPL36AP51, SMN2, PLGRKT, KIF3A, GABARAP, TMEM35A, MAGEH1, RPL31P7, PRELID1P1, RPL7P44, SKP1, IGHV1OR15-1, RP11-330L19.2, COMMD3-BMI1

Set: XPA human tf ARCHS4 coexpression
